Set: NADP+ Metabolic Process (GO:0006739)
Species: Homo sapiens
Database: Enrichr library GO Biological Process 2026
Set type: genes annotated to a Gene Ontology biological process
Resource: http://www.geneontology.org/

Genes (15):
NNT IDH1 G6PD NOCT MDH1 NOX1 PC NUDT12 ALDH1L1 ALDH1L2 FMO2 ME1 NADK IDH2 NUDT17
